Set: TG(18:3(6Z,9Z,12Z)/16:1(9Z)/18:3(6Z,9Z,12Z))
Species: Homo sapiens
Database: Harmonizome dataset HMDB Metabolites of Enzymes
Link: http://www.hmdb.ca/metabolites/HMDB52957
Set type: metabolite
Association: protein-metabolite associations by manual literature curation
Measurement: association by literature curation

Genes (34):
- MOGAT1 (monoacylglycerol O-acyltransferase 1)
- APOA4 (apolipoprotein A4)
- PNPLA3 (patatin like domain 3, 1-acylglycerol-3-phosphate O-acyltransferase)
- APOA1 (apolipoprotein A1)
- APOA5 (apolipoprotein A5)
- DGAT2 (diacylglycerol O-acyltransferase 2)
- APOB (apolipoprotein B)
- LIPE (lipase E, hormone sensitive type)
- PNPLA4 (patatin like domain 4, phospholipase and triacylglycerol lipase)
- CPT2 (carnitine palmitoyltransferase 2)
- LIPA (lipase A, lysosomal acid type)
- CD36 (CD36 molecule (CD36 blood group))
- MTTP (microsomal triglyceride transfer protein)
- APOC3 (apolipoprotein C3)
- APOE (apolipoprotein E)
- LIPC (lipase C, hepatic type)
- P4HB (prolyl 4-hydroxylase subunit beta)
- LPL (lipoprotein lipase)
- PNLIP (pancreatic lipase)
- PLB1 (phospholipase B1)
- DGAT1 (diacylglycerol O-acyltransferase 1)
- CPT1A (carnitine palmitoyltransferase 1A)
- MOGAT2 (monoacylglycerol O-acyltransferase 2)
- LIPG (lipase G, endothelial type)
- CETP (cholesteryl ester transfer protein)
- PNLIPRP1 (pancreatic lipase related protein 1)
- MGLL (monoglyceride lipase)
- CEL (carboxyl ester lipase)
- LIPF (lipase F, gastric type)
- SLC27A1 (solute carrier family 27 member 1)
- CES1 (carboxylesterase 1)
- MOGAT3 (monoacylglycerol O-acyltransferase 3)
- PNLIPRP2 (pancreatic lipase related protein 2 (gene/pseudogene))
- CPT1B (carnitine palmitoyltransferase 1B)
